supernumerary teeth
Mus musculus, Mouse Genome Informatics, Mammalian Phenotype annotations of single-gene genotypes

presence of a supernumerary, i.e., extra, tooth or teeth

Identifier: MP:0004033
Synonyms: extra teeth; hyperdontia; increased number of teeth; increased tooth count; increased tooth number; polydontia
Parent terms: is a abnormal tooth number
Child terms with annotated genes: supernumerary incisors (4); supernumerary molars (4)

Genes whose perturbation gives this phenotype (11):
- Crebbp (CREB binding protein): Crebbp<tm2Pkb>/Crebbp<tm2Pkb> PMID:26730956
- Edar (ectodysplasin-A receptor): Edar<dl>/Edar<+> PMID:5361555
- Osr2 (odd-skipped related 2): Osr2<tm1Jian>/Osr2<tm1Jian> PMID:19389375; Osr2<tm1Jian>/Osr2<tm1Jian> PMID:21420399
- Rps6ka3 (ribosomal protein S6 kinase A3): Rps6ka3<tm1.1Kry>/Y PMID:24416220
- Sostdc1 (sclerostin domain containing 1): Sostdc1<tm1Myan>/Sostdc1<tm1Myan> PMID:16341262
- Sp6 (trans-acting transcription factor 6): Sp6<tm1Yoya>/Sp6<tm1Yoya> PMID:18156176; Sp6<tm1.1Ibmm>/Sp6<tm1.1Ibmm> PMID:18297738
- Spry2 (sprouty RTK signaling antagonist 2): Spry2<tm1.1Mrt>/Spry2<tm1.1Mrt> PMID:16890158
- Spry4 (sprouty RTK signaling antagonist 4): Spry4<tm1.2Mrt>/Spry4<tm1.2Mrt> PMID:16890158
- Thpr: Thpr/Thpr<+>
- Tnfsf11 (tumor necrosis factor (ligand) superfamily, member 11): Tnfsf11<gum>/Tnfsf11<gum> PMID:26234751
- Trp63 (transformation related protein 63): Trp63<tm3Aam>/Trp63<+> PMID:23775923

Further genes annotated to more specific terms (4):
Ift88, Lrp4, di, Wnt10a
